# ZNF850 (zinc finger protein 850)

Organism: Homo sapiens
Source: ChEA3 tissue library, liver
Content: genes co-expressed with the factor in samples of this tissue

Co-expressed genes (300):
MMS22L, AFG2A, ATP6V0A2, ZGRF1, BRCA2, PPIP5K2, ZNF451, RIF1, POLQ, ZNF551, ZNF724, DPY19L2P1, RP4-814D15.1, LRBA, RP11-474L11.5, NBAS, H1-4, SPN, PLCG2, BMP2K, H1-3, USP15, KNOP1P2, RP11-575G13.2, DDX18P5,
H1-2, ITGA4, RP11-506H20.2, GPR52, FRYL, AC002543.2, H2BC27P, H2BC14, TAFA2, RNF144A, H1-5, TFRC, ANK1, SACK1A, JARID2, KNTC1, CENPE, USP24, PHF6, KIT, QTRT1P1, TAF4B, HELLS, KNL1, TANC1,
TRIM59, ASIC4, SLC25A21, MIS18BP1, H4C5, SPTA1, ATAD5, CENPC, SHLD2P2, ZNF207, H2AC21, DPRXP1, IFNK, CCDC144CP, RP11-10L12.2, RP11-549L6.2, NRSN1, ESCO2, RP11-174F8.1, RSL24D1P8, FANCD2, H2AC18, DCAF13P3, RP11-107K17.2, PLK4,
MDN1, RHAG, KIF18A, TAS2R64P, SMAD2, ASPM, UBR1, ATP11B, CEP97, KCNH2, H2BC26, BLM, APOL4, SIGLEC6, KBTBD8, ABRAXAS1, RBL1, RBM15, LXN, CEP192, HPGDS, SPTB, ST8SIA6, FBXO5, SMG1P4,
NPAT, SYCP2L, ATAD2B, GAPVD1, PRG3, RP11-177N22.2, ALMS1, PRG2, PSMD10P1, EPB41, CRYBA4, SLC25A37, LMO2, KCTD9P1, DCAF16, SEPTIN14P12, AC005042.2, H4C11, DCP2, H3C4, KATNBL1P3, SOFU1, RANBP2, ZNF175, IL9R,
SGO2, H2BC12, SDHCP3, KIF24, RFESD, WDHD1, RAPGEF6, ZNF273, SP4, TAS2R50, DDHD1, BRIP1, RPSAP13, AC159540.14, ADD2, CTD-2381F24.1, RP11-812I20.2, H2BC9, CCP110, AC005477.1, KIF20B, KIF15, HSPE1P13, CEP295, CSNK1G2P1,
ETF1P2, NDUFA5P2, TAS2R63P, G2E3, RP13-228J13.6, VRK1, WSCD2, NCAPG, ZNF90P1, AC013474.4, AC010240.2, CPSF2, DNAJC6, MED28, IZUMO1, HMGB1P30, CENPF, VPS13C, WDR17, TAS2R30, H3C11, HLTF, CTD-2566J3.2, FUT1, MCM10,
TAS2R19, RP11-381E24.4, ITM2BP1, CFAP77, ZNF460, RP11-430C7.2, ZNF8-ERVK3-1, NOL9, RP11-95I19.2, TMPO, CTB-78O21.1, NTRK1, TMED8, KIF14, TRA2B, CLASP2, RP11-224O19.4, TMPPE, AC019070.1, CPA3, USP32, KIF11, AQR, TTK, KIF5A,
HBBP1, USP37, TAS2R46, ARGFXP2, WRN, SEC22C, GAB1, FTH1P25, CA8, SLC25A14P1, AC004381.6, ATM, ZNF714, GCSAML, TAL1, DPY19L2, PCNX4, MRE11, RP11-203L2.3, AC013429.5, RP11-712B9.6, HERC1, TAF8, CENPP, ICAM4,
YOD1, EPS15, RAPGEF2, NAA15, SNRPGP18, RP11-432B6.1, FNTAP2, GBGT1, DBF4, FNIP1, WDR76, H2BC8, XRCC2, KREMEN1, ZNF8, TRIM67, H4C14, KDM5A, BTRC, H2AC20, RP11-477L16.2, AC005730.2, RP11-635N19.2, HMGB3P14, AL133244.1,
PPP1R12A, WNK3, STXBP5, CENPU, HAUS6, TPR, BNIP3P38, VPS13B, EIF4EP1, PLLP, RP1-224A6.8, TFDP2, RP11-95I19.1, RP11-475E11.2, XPO4, CHRNG, H2AC7, ARL4A, GAPDHP39, ARID2, CDC27, FANCM, RP11-225N10.3, GS1-165B14.2, AMMECR1,
RP11-627K11.3, CCNA2, MARK2P8, RP11-20B24.3, BIRC6, MAS1LP1, H2BC15, ATP5MFP1, EEF1A1P25, RPL39P26, SMC2, SUV39H2, INTS2, AC002366.3, RP5-916O11.3, ERFE, DMC1, RP11-477E3.2, GAD1, RP11-665C16.1, RBBP8P1, ARMC8, CHD1, GTF3C3, CERKL
